Gene set: regulation of protein localization to cell periphery (GO:1904375)
Species: Caenorhabditis elegans
Database: WormEnrichr library Coexpression Predicted GO Biological Process 2018
Set type: genes predicted for the term from their co-expression with genes already linked to it

Genes (200):
prg-1, abce-1, pygl-1, luc-7L3, dro-1, F30F8.10, ufd-3, hpo-11, copg-1, tbc-14, rpl-11.1, mars-1, chc-1, ZK632.4, aagr-2, nmrk-1, slfl-5, mdt-17, wars-1, egg-4, sqv-1, rps-3, vacl-14, ppfr-4, rack-1,
vit-6, clh-5, glp-1, cpb-3, nxf-1, lin-41, ima-2, ppw-1, tbc-9, inpp-5K, prmt-1, fars-1, eif-2A, hsp-6, farl-11, skn-1, erfa-3, ints-1, K12D12.5, wago-4, tsg-101, rml-1, msh-6, pst-1, daz-1,
drp-1, sqv-6, sdha-2, cogc-1, alkb-8, dhhc-7, nars-1, pgm-1, uba-1, dhhc-8, pas-7, Y57A10A.31, cpg-2, odr-8, ife-3, lst-4, pph-5, gfat-2, taf-6.2, mex-1, kca-1, erfa-1, sqv-5, prel-3, skpo-1,
cpg-1, erm-1, acly-2, ced-3, pigk-1, vbh-1, ikke-1, cgh-1, csr-1, eelo-2, M01F1.9, nuo-5, puf-8, kars-1, Y41D4A.4, tat-5, hsp-1, gpa-16, nra-2, ocrl-1, copb-1, ipla-1, cct-4, cyld-1, xpo-3,
sqv-4, cand-1, R06F6.8, gex-3, puf-5, qns-1, sptl-1, haf-2, acl-8, exos-4.2, mrp-4, zyg-8, hpo-9, gmps-1, vps-35, cdc-48.2, app-1, cra-1, rme-2, npp-14, zyg-11, F26F2.7, hipr-1, cul-3, gfat-1,
tbcd-1, K04C1.5, rme-1, ZK973.1, pup-2, pde-2, mrp-7, cpl-1, cyp-31A2, cars-1, nsun-2, pitr-1, zyg-9, rme-8, npp-9, tsn-1, nos-1, dab-1, cpr-6, ima-1, ptr-2, thum-1, cdc-48.1, eat-6, ntl-2.2,
gld-1, cpb-1, T27F6.6, gsy-1, rabx-5, fkb-6, snf-6, efa-6, zwl-1, T09F3.2, hrde-1, clh-6, puf-3, rpl-7, mlst-8, elli-1, rpn-1, dagl-2, C01F1.6, gld-4, wrn-1, wee-1.3, nstp-2, ears-1, tars-1,
nprt-1, rpn-2, xpd-1, vha-7, psme-4, skih-2, sec-31, rps-4, par-4, bre-3, marc-6, vps-54, cept-2, nhl-2, hsp-90, sart-3, abcf-3, F44E7.4, rde-12, uba-2, sep-1, gla-3, mogs-1, par-3, T04A8.7
